negative regulation of mRNA cis splicing, via spliceosome
Aspergillus nidulans FGSC A4, Gene Ontology annotations

Any process that stops, prevents or reduces the frequency, rate or extent of mRNA cis splicing, via spliceosome.

Identifier: GO:1905745
Parent terms: is a negative regulation of mRNA splicing, via spliceosome; is a regulation of mRNA cis splicing, via spliceosome
Regulates: negatively regulates mRNA cis splicing, via spliceosome
Aspect: biological process
Evidence codes: IEA electronic annotation

Genes annotated directly (1):
- ANIA_04721 (putative RNA helicase-like splicing factor (HRH1)): involved in, IEA
